primary ovarian insufficiency 3
Mus musculus, Alliance of Genome Resources disease annotations

A primary ovarian insufficiency characterized by the cessation of ovarian function before the age of 40 years, with amenorrhea, hypoestrogenism, and elevated serum gonadotropin concentrations that has material basis in heterozygous mutation in the FOXL2 gene on chromosome 3q22.

Identifier: DOID:0080860
Synonyms: POF3; premature ovarian failure 3
Parent terms: is a autosomal dominant disease; is a primary ovarian insufficiency
Evidence codes: IEA electronic annotation

Associated genes (1):
- Foxl2 (forkhead box L2): implicated via orthology, IEA based on FOXL2 (Hsa)
